MP:0002081 perinatal lethality
Mus musculus, Enrichr library MGI Mammalian Phenotype 2017

Set type: genes associated with a phenotype

Genes (40):
Gja1, Adam17, Ptger4, Pdgfrb, Dnah11, Foxm1, Gli3, Map3k12, Ift172, Ror2, Rps7, Mks1, Mesp2, Igf1, Oca2, Dlx5, Gata3, Cebpa, Tbx18, Dll1, Tmem67, Elovl4, Tfap2a, Grin2b, Atp6ap1,
Casp9, Shh, Gli2, Satb2, Lbr, Kdm6b, Nog, Hoxa3, Mef2c, Bpnt2, Arhgap35, Gba1, Sil1, Islr2, Kit
